Organism: Homo sapiens
Source: DSigDB
Evidence: text mining of abstracts

Genes named with it (1):
- DHFR (dihydrofolate reductase): PMID 23707606, 24863258, 23065260, 21402147, 22711313, 21550412

Compound: dihydrobiopterin
